GOBP_POSITIVE_REGULATION_OF_TOLL_LIKE_RECEPTOR_3_SIGNALING_PATHWAY
Mus musculus, MSigDB 2026.2.Mm, GO biological process

positive regulation of toll-like receptor 3 signaling pathway

Exact source: GO:0034141

Members (6):
F2rl1 Peli1 Ptpn22 Tirap Trim3 Wdfy1
